Organism: Xenopus tropicalis
Source: Alliance of Genome Resources disease annotations
Evidence codes: IEA electronic annotation

Associated genes (1):
- grin1 (glutamate ionotropic receptor NMDA type subunit 1): implicated via orthology, IEA based on GRIN1 (Hsa)

Disease: autosomal dominant neurodevelopmental disorder with or without hyperkinetic movements and seizures
An autosomal dominant intellectual developmental disorder characterized by profound developmental delay, severe intellectual disability with absent speech, muscular hypotonia, and a hyperkinetic movement disorder that has material basis in an autosomal dominant mutation of the GRIN1 gene on chromosome 9q34.3.
Identifier: DOID:0070038
Synonyms: autosomal dominant intellectual developmental disorder 8; autosomal dominant mental retardation 8; autosomal dominant non-syndromic intellectual disability 8; GRIN1-related disorder; MRD8; NDHMSD
Parent terms: is a autosomal dominant intellectual developmental disorder
